Organism: Drosophila melanogaster
Source: TFLink, small- and large-scale evidence

Targets (9):
- PlexA (Plexin A)
- gw (gawky)
- Dpit47 (DNA polymerase interacting tpr containing protein of 47kD)
- plexA-RB
- RpS3A (Ribosomal protein S3A)
- Sox102F (Sox102F)
- Rnf11 (Ring finger protein 11)
- Zip102B (Zinc/iron regulated transporter-related protein 102B)
- Slip1 (SLo interacting protein 1)

Transcription factor: Sox15 (Sox box protein 15)
